Phenotype: polyovular ovarian follicle
Species: Mus musculus
Database: Mouse Genome Informatics, Mammalian Phenotype annotations of single-gene genotypes
Description: an ovarian follicle containing more than one oocyte (ovum)
Identifier: MP:0009433
Parent terms: is a abnormal ovarian follicle morphology

Genes whose perturbation gives this phenotype (10):
- Nfe2l2 (nuclear factor, erythroid derived 2, like 2): Nfe2l2<tm1Ywk>/Nfe2l2<tm1Ywk> PMID:26247513
- Gas2 (growth arrest specific 2): Gas2<tm1(GFP/cre/ERT2)Pzg>/Gas2<tm1(GFP/cre/ERT2)Pzg> PMID:27734842
- Efna5 (ephrin A5): Efna5<tm1Ddmo>/Efna5<tm1Ddmo> PMID:26672804
- Nr0b1 (nuclear receptor subfamily 0, group B, member 1): Nr0b1<tm1.1Lja>/Nr0b1<tm1.1Lja> PMID:9843206
- Fshr (follicle stimulating hormone receptor): Fshr<tm1Saco>/Fshr<+> PMID:12135868
- Pabpc1l (poly(A) binding protein, cytoplasmic 1-like): Pabpc1l<tm1.1Esel>/Pabpc1l<tm1.1Esel> PMID:22621333
- Foxc1 (forkhead box C1): Foxc1<tm1Blh>/Foxc1<tm1Blh> PMID:16412416
- Irs2 (insulin receptor substrate 2): Irs2<tm1.1With>/Irs2<tm1.1With> PMID:17329594
- Camk4 (calcium/calmodulin-dependent protein kinase IV): Camk4<tm1Arm>/Camk4<tm1Arm> PMID:11108293
- Dmrta1 (doublesex and mab-3 related transcription factor like family A1): Dmrta1<tm1.1Zark>/Dmrta1<tm1.1Zark> PMID:16982677; Dmrta1<tm1.1Zark>/Dmrta1<+> PMID:16982677
